Organism: Rattus norvegicus
Source: Rat Genome Database disease ontology annotations
Evidence codes: IDA direct assay; IEP expression pattern; IMP mutant phenotype; ISO sequence orthology

Genes annotated directly (9):
- Ager (advanced glycosylation end product-specific receptor): treatment, IEP PMID:22217518; IEP PMID:23769041
- C3 (complement C3): treatment, IDA PMID:25122638
- Cd40 (CD40 molecule): treatment, IDA PMID:22826618
- Cd40lg (CD40 ligand): treatment, IDA PMID:22826618
- F7 (coagulation factor VII): treatment, ISO PMID:12095034
- Hmgb1 (high mobility group box 1): treatment, IEP PMID:22217518
- Kcnn4 (potassium calcium-activated channel subfamily N member 4): ameliorates, IMP PMID:24312257
- Mtor (mechanistic target of rapamycin kinase): treatment, IDA PMID:23985719
- Tnf (tumor necrosis factor): treatment, IMP PMID:24598936

Further genes annotated to more specific terms (20):
- Aco1 (aconitase 1)
- Alb (albumin)
- Ccl3 (C-C motif chemokine ligand 3)
- Ccn2 (cellular communication network factor 2)
- Clu (clusterin)
- Cs (citrate synthase)
- Epas1 (endothelial PAS domain protein 1)
- F3 (coagulation factor III, tissue factor)
- Glcci1 (glucocorticoid induced 1)
- Hnrnpk (heterogeneous nuclear ribonucleoprotein K)
- Mmp3 (matrix metallopeptidase 3)
- Mmp7 (matrix metallopeptidase 7)
- Pdgfa (platelet derived growth factor subunit A)
- Pdgfb (platelet derived growth factor subunit B)
- Pdgfd (platelet derived growth factor D)
- Pdgfra (platelet derived growth factor receptor alpha)
- Pdgfrb (platelet derived growth factor receptor beta)
- Plau (plasminogen activator, urokinase)
- Pparg (peroxisome proliferator-activated receptor gamma)
- Serpine1 (serpin family E member 1)

Disease: Chronic Allograft Dysfunction
Chronic and progressive pathophysiological changes associated with solid organ transplantation.
Identifier: DOID:9002153
Synonyms: CAD
Parent terms: is a Reperfusion Injury; is a Transplant Rejection
Child terms with annotated genes: Cardiac Allograft Vasculopathy (3); Chronic Allograft Nephropathy (15); Chronic Lung Allograft Dysfunction (2)
